increased superoxide dismutase activity
Schizosaccharomyces pombe, PomBase single-locus phenotype annotations

A molecular function phenotype in which the observed rate of superoxide dismutase activity is increased.

Identifier: FYPO:0003386
Parent terms: is a abnormal superoxide dismutase activity

Genes whose perturbation gives this phenotype (2):
- coq8 (protein kinase COQ8): coq8delta (deletion, Enzyme assay data) PMID:21818608
- fxn1 (frataxin): fxn1+ (wild_type, Overexpression, Enzyme assay data) PMID:24997422
